# myo-inositol transport

Organism: Xenopus tropicalis
Source: Gene Ontology annotations
Aspect: biological process
Evidence codes: IBA biological aspect of ancestor

The directed movement of myo-inositol into, out of or within a cell, or between cells, by means of some agent such as a transporter or pore. Myo-inositol is 1,2,3,4,5/4,6-cyclohexanehexol, a growth factor for animals and microorganisms.

Genes annotated directly (1):
- slc2a13 (solute carrier family 2 member 13): involved in, IBA

Identifier: GO:0015798
Synonyms: vitamin Bh transport
Parent terms: is a organic hydroxy compound transport
